Organism: Homo sapiens
Source: Gene Ontology annotations
Aspect: biological process
Evidence codes: IDA direct assay; IEA electronic annotation; IMP mutant phenotype

Genes annotated directly (6):
- CNOT1 (CCR4-NOT transcription complex subunit 1): involved in, IDA PMID:21976065
- CNOT2 (CCR4-NOT transcription complex subunit 2): involved in, IMP PMID:21299754
- CNOT6 (CCR4-NOT transcription complex subunit 6): involved in, IMP PMID:21233283; IEA
- CNOT6L (CCR4-NOT transcription complex subunit 6 like): involved in, IMP PMID:21233283; IEA
- PAN2 (poly(A) specific ribonuclease subunit PAN2): involved in, IEA
- PAN3 (poly(A) specific ribonuclease subunit PAN3): involved in, IEA

GO term: positive regulation of cytoplasmic mRNA processing body assembly
Any process that increases the rate, frequency, or extent of the aggregation, arrangement and bonding together of proteins and RNA molecules to form a cytoplasmic mRNA processing body.
Identifier: GO:0010606
Parent terms: is a regulation of cytoplasmic mRNA processing body assembly; is a positive regulation of organelle assembly
Regulates: positively regulates P-body assembly
